Organism: Homo sapiens
Source: Harmonizome dataset HPO Gene-Disease Associations
Set type: phenotype
Association: gene-phenotype associations by mapping disease genes to disease phenotypes
Measurement: association by data aggregation

Genes (35):
ALDOB, ALMS1, ARG1, ASL, ASS1, CLDN16, DPYD, DPYS, FANCA, FANCC, FANCD2, FANCE, G6PC1, HNF1B, HPRT1, MOCS1, MOCS2, MUC1, PFKM, PNP, PPARG, PPP1R3A, PRPS1, REN, SARS2,
SLC22A12, SLC2A2, SLC2A9, SLC37A4, SLC7A7, SUOX, TNFRSF11B, UMOD, UMPS, XDH

Gene set: abnormality of nucleobase metabolism
An abnormality of a nucleobase metabolic process. (Human Phenotype Ontology, HP_0010932)
Link: http://compbio.charite.de/hpoweb/showterm?id=HP:0010932
